Organism: Homo sapiens
Source: DisGeNET, all sources
Class: Disease or Syndrome

Score 0.3 or more (1):
TNFRSF13B

Score 0.1 to 0.3 (11):
IFIH1 CLEC16A AHI1 CD86 EGR2 GATA3 HLA-DQA1 PTPN2 IKZF3 FCRL3 LINC01991

Score below 0.1, mostly text-mined (33):
IGAD1 IL21 HLA-DRB1 IL5 IL6 TNF IL22 RBM45 AGA PRDM1 C3 CD19 MS4A1 CD40 HLA-B HLA-C HLA-DRB5 IL10 MSH5 RAG1 SDC1 STAT3 XBP1 TNFSF13 ATG13
ANP32B TNFSF13B TLR9 KRT20 AMBRA1 AICDA NCF1 MIR6891

Disease: Selective immunoglobulin A deficiency
UMLS: C4049006
